GO term: Hsp70 protein binding
Species: Saccharomyces cerevisiae S288C
Database: Gene Ontology annotations
Description: Binding to a Hsp70 protein, heat shock proteins around 70kDa in size.
Identifier: GO:0030544
Parent terms: is a heat shock protein binding; is a protein-folding chaperone binding
Aspect: molecular function
Evidence codes: IBA biological aspect of ancestor; IDA direct assay; IEA electronic annotation; IPI physical interaction

Genes annotated directly (4):
- SGT2 (Sgt2p): enables, IPI with SSA1 PMID:21832041
- CNS1 (HSP70/90 family co-chaperone CNS1): enables, IDA PMID:15044454; IBA
- ZUO1 (zuotin): enables, IEA; IBA
- STI1 (Hsp90 cochaperone STI1): enables, IDA PMID:12716905

Genes annotated directly: enables, IEA (4):
- APJ1 (Apj1p)
- YDJ1 (type I HSP40 co-chaperone YDJ1)
- XDJ1 (Xdj1p)
- SCJ1 (Scj1p)
